# regulation of cellular response to glucose starvation

Organism: Nakaseomyces glabratus CBS 138
Source: Gene Ontology annotations
Aspect: biological process
Evidence codes: IEA electronic annotation

Any process that modulates the frequency, rate or extent of cellular response to glucose starvation.

Genes annotated directly (1):
- CAGL0H07535g: acts upstream of or within, IEA

Identifier: GO:1904547
Parent terms: is a regulation of response to nutrient levels; is a regulation of cellular response to stress
Regulates: regulates cellular response to glucose starvation
